Organism: Xenopus tropicalis
Source: Gene Ontology annotations
Aspect: molecular function
Evidence codes: IBA biological aspect of ancestor

Genes annotated directly: enables, IBA (8):
LOC100487218, LOC108644487, LOC116407632, LOC101732196, LOC108648783, nlrp1, LOC116407562, bad

GO term: cysteine-type endopeptidase activator activity
Binds to and increases the activity of a cysteine-type endopeptidase.
Identifier: GO:0140608
Parent terms: is a endopeptidase activator activity
